# inflammatory bowel disease 28

Organism: Danio rerio
Source: Alliance of Genome Resources disease annotations
Evidence codes: IEA electronic annotation

An inflammatory bowel disease characterized by autosomal recessive inheritance that has material basis in homozygous or compound heterozygous mutation in the IL10RA gene on chromosome 11q23.

Associated genes (1):
- il10ra (interleukin 10 receptor subunit alpha): implicated via orthology, IEA based on IL10RA (Hsa)

Identifier: DOID:0110899
Synonyms: autosomal recessive inflammatory bowel disease 28; early onset autosomal recessive inflammatory bowel disease 28; IBD28
Parent terms: is a inflammatory bowel disease; is a autosomal recessive disease
